bank1
Homo sapiens, Harmonizome dataset GeneRIF Biological Term Annotations

B-cell scaffold protein with ankyrin repeats 1. The protein encoded by this gene is a B-cell-specific scaffold protein that functions in B-cell receptor-induced calcium mobilization from intracellular stores. This protein can also promote Lyn-mediated tyrosine phosphorylation of inositol 1,4,5-trisphosphate receptors. Polymorphisms in this gene are associated with susceptibility to systemic lupus erythematosus. Alternative splicing results in multiple transcript variants. [provided by RefSeq, Oct 2009] (NCBI Entrez Gene Database, 55024)

Set type: biological term
Association: gene-biological term associations from literature-supported statements describing functions of genes
Measurement: association by literature curation

Genes (9):
- STAT4 (signal transducer and activator of transcription 4)
- FAM167A (family with sequence similarity 167 member A)
- IRF5 (interferon regulatory factor 5)
- TNFRSF6B (TNF receptor superfamily member 6b)
- BLK (BLK proto-oncogene, Src family tyrosine kinase)
- TNFAIP3 (TNF alpha induced protein 3)
- PLCG2 (phospholipase C gamma 2)
- BANK1 (B cell scaffold protein with ankyrin repeats 1)
- TNFSF4 (TNF superfamily member 4)
